Organism: Rattus norvegicus
Source: Alliance of Genome Resources disease annotations
Evidence codes: IEA electronic annotation

Associated genes (1):
- Tcap (titin-cap): implicated via orthology, IEA based on TCAP (Hsa), Tcap (Mmu)

Disease: autosomal recessive limb-girdle muscular dystrophy type 2G
An autosomal recessive limb-girdle muscular dystrophy that has material basis in mutation in the gene encoding telethonin (TCAP).
Identifier: DOID:0110281
Synonyms: LGMD2G; limb-girdle muscular dystrophy due to telethonin deficiency; muscular dystrophy, limb-girdle, type 2G
Parent terms: is a autosomal recessive limb-girdle muscular dystrophy
